Organism: Homo sapiens
Source: Harmonizome dataset GO Biological Process Annotations 2025
Set type: biological process
Association: gene-biological process associations from curated gene annotations
Measurement: association by literature curation

Genes (9):
FGG, INS, RASL10B, UCMA, HFE, FGB, FGA, TFR2, ILDR1

Gene list: positive regulation of peptide secretion
Any process that activates or increases the frequency, rate, or extent of peptide secretion. (Gene Ontology, GO_0002793)
Link: http://amigo.geneontology.org/amigo/term/GO:0002793
